GO term: pre-miRNA export from nucleus
Species: Macaca mulatta
Database: Gene Ontology annotations
Description: Transport of pre-microRNAs (pre-miRNAs) from the nucleus to the cytoplasm. Pre-miRNAs are a ~60-70 nucleotide stem loop intermediate in miRNA production, produced by the nuclear cleavage of a primary miRNA (pri-mRNA) transcript. Pre-miRNAs are transported from the nucleus to the cytoplasm where further cleavage occurs to produce a mature miRNA product.
Identifier: GO:0035281
Synonyms: pre-microRNA export from cell nucleus; pre-microRNA export out of nucleus; pre-microRNA transport from nucleus to cytoplasm; pre-microRNA-nucleus export
Parent terms: is a RNA export from nucleus; part of miRNA-mediated post-transcriptional gene silencing
Aspect: biological process
Evidence codes: IEA electronic annotation

Genes annotated directly (1):
- XPO5 (exportin 5): involved in, IEA
